Organism: Saccharomyces cerevisiae S288C
Source: Gene Ontology annotations
Aspect: cellular component
Evidence codes: IBA biological aspect of ancestor; IDA direct assay

Genes annotated directly (4):
- SLI15 (Sli15p): located in, IDA PMID:11724818
- CIN8 (kinesin motor protein CIN8): located in, IDA PMID:19041752
- IPL1 (aurora kinase): located in, IDA PMID:11724818
- DSL1 (Dsl1p): is active in, IBA

GO term: kinetochore microtubule
Any of the spindle microtubules that attach to the kinetochores of chromosomes by their plus ends, and maneuver the chromosomes during mitotic or meiotic chromosome segregation.
Identifier: GO:0005828
Synonyms: pole-to-kinetochore microtubule
Parent terms: is a spindle microtubule
